# positive regulation of protein catabolic process (GO:0045732)

Organism: Caenorhabditis elegans
Source: WormEnrichr library GO Biological Process 2018
Set type: genes annotated to a Gene Ontology biological process

Genes (11):
oaz-1 aex-6 wwp-1 swah-1 apr-1 sma-6 sft-4 mbk-2 hecw-1 sma-4 Y92H12A.2
